Gene set: Predisposition to severe viral infection due to IRF7 deficiency ORPHA:574918
Species: Homo sapiens
Database: Enrichr library Orphanet Augmented 2021
Set type: genes associated with a disease
Resource: http://www.orphadata.org/

Genes (101):
SHKBP1, BCL3, SIPA1, ITGB7, WAS, RHOG, NCF1, TNFRSF4, ZNF524, LGALS9, ARHGAP27, LRCH4, FGR, OAS1, ARHGAP4, NCF4, TNF, NOD2, RASAL3, IRF5, MX1, ZC3H12A, TREX1, LTB, IRF7,
SPSB3, CIMAP1B, OSM, HCST, IGFLR1, TNFRSF14, ARHGEF1, CXCR3, POLD4, NKG7, PSMB10, CYBC1, PTPRCAP, THEMIS2, PTPN6, CYTH4, TBC1D10C, ADAM8, APOBR, TCIRG1, SIGIRR, LSP1, HELZ2, ISG15, NCF1B,
OASL, UNC93B1, GPR132, IRF9, TAPBPL, ISG20, PARP10, CORO7, ABTB1, S1PR4, ITGB2, NCF1C, TRADD, ARID5A, GSDMD, PYCARD, IRF1, JUNB, GPSM3, TNFRSF1B, OAS2, SHFL, SAP25, DOK2, FERMT3,
UBA7, HSH2D, TYMP, ZFP36, MOB3A, ARHGAP45, B3GALT4, HCG4P11, GMIP, MYD88, SELPLG, TYK2, R3HDM4, CORO1A, PSMB9, ICAM3, BATF, RNPEPL1, IFI35, FBXO6, RIPK3, RELB, RGS19, TRIM21, TAP1,
DHX58
